Organism: Rattus norvegicus
Source: miRDB v6.0
Method: targets predicted by MirTarget, scored from 50 to 100; a score above 80 is most likely real

Predicted targets, score 80 to 90 (40):
- Sec24d (SEC24 homolog D, COPII component)
- Rpgrip1l (Rpgrip1-like)
- Paqr5 (progestin and adipoQ receptor family member 5)
- Cep85 (centrosomal protein 85)
- Srsf3 (serine and arginine rich splicing factor 3)
- Krt17 (keratin 17)
- Spg7 (SPG7 matrix AAA peptidase subunit, paraplegin)
- Grem2 (gremlin 2, DAN family BMP antagonist)
- Tagln (transgelin)
- Zfp35 (zinc finger protein 35)
- Lrp4 (LDL receptor related protein 4)
- Tnpo2 (transportin 2)
- Dag1 (dystroglycan 1)
- Nsun6 (NOP2/Sun RNA methyltransferase 6)
- Ube2i (ubiquitin-conjugating enzyme E2I)
- Psmf1 (proteasome inhibitor subunit 1)
- Cdc25a (cell division cycle 25A)
- Tcta (T-cell leukemia translocation altered)
- Prkx (protein kinase cAMP-dependent X-linked catalytic subunit)
- Actr3 (actin related protein 3)
- Sucla2 (succinate-CoA ligase ADP-forming subunit beta)
- Notch2 (notch receptor 2)
- Sox5 (SRY-box transcription factor 5)
- Mxi1 (MAX interactor 1, dimerization protein)
- Plec (plectin)
- Tspan18 (tetraspanin 18)
- Slc23a2 (solute carrier family 23 member 2)
- Zbtb39 (zinc finger and BTB domain containing 39)
- Pacs1 (phosphofurin acidic cluster sorting protein 1)
- Cry2 (cryptochrome circadian regulator 2)
- Myo10 (myosin X)
- Ugt2b15 (UDP glucuronosyltransferase family 2 member B15)
- Gatc (glutamyl-tRNA amidotransferase subunit C)
- Ctsw (cathepsin W)
- Adamtsl3 (ADAMTS-like 3)
- Pla2g2f (phospholipase A2, group IIF)
- Lipa (lipase A, lysosomal acid type)
- Plxna3 (plexin A3)
- Tmem214 (transmembrane protein 214)
- Mllt1 (MLLT1, super elongation complex subunit)

Predicted targets, score 90 to 100 (11):
- Cd6 (Cd6 molecule)
- Dda1 (DET1 and DDB1 associated 1)
- Drgx (dorsal root ganglia homeobox)
- Fbxw8 (F-box and WD repeat domain containing 8)
- Gpr155 (G protein-coupled receptor 155)
- Ogt (O-linked N-acetylglucosamine (GlcNAc) transferase)
- Rbm4b (RNA binding motif protein 4B)
- Sox10 (SRY-box transcription factor 10)
- Ubxn4 (UBX domain protein 4)
- Utp11 (UTP11, small subunit processome component)
- Zfp202 (zinc finger protein 202)

Transcript models since retired from RefSeq, score 80 or more (1):
NM_017205

microRNA: rno-miR-485-5p
